PMC3102668-pone.0019774.s021.xls-LT3 Vs LT2-down Regulation-Pig Gene Symbol
Homo sapiens, Enrichr library Rummagene signatures

Study: PMC3102668
Set type: gene sets mined from supplementary tables of open-access papers
Resource: https://rummagene.com/

Labelled down (21):
- APP (amyloid beta precursor protein)
- ATF4 (activating transcription factor 4)
- CD81 (CD81 molecule)
- COL5A1 (collagen type V alpha 1 chain)
- GUSB (glucuronidase beta)
- HSPA5 (heat shock protein family A (Hsp70) member 5)
- LDHB (lactate dehydrogenase B)
- MMP14 (matrix metallopeptidase 14)
- MMP2 (matrix metallopeptidase 2)
- NUDT2 (nudix hydrolase 2)
- OTC (ornithine transcarbamylase)
- PGK1 (phosphoglycerate kinase 1)
- PSME1 (proteasome activator subunit 1)
- QDPR (quinoid dihydropteridine reductase)
- RPS20 (ribosomal protein S20)
- SEPHS2 (selenophosphate synthetase 2)
- SREBF1 (sterol regulatory element binding transcription factor 1)
- TNC (tenascin C)
- UCHL1 (ubiquitin C-terminal hydrolase L1)
- VCAM1 (vascular cell adhesion molecule 1)
- YWHAZ (tyrosine 3-monooxygenase/tryptophan 5-monooxygenase activation protein zeta)
